Phenotype: cell migration involved in sprouting angiogenesis
Species: Danio rerio
Database: ZFIN single-gene phenotypes, by affected structure or process
Description: The orderly movement of endothelial cells into the extracellular matrix in order to form new blood vessels involved in sprouting angiogenesis.
Identifier: GO:0002042
Parent terms: is a blood vessel endothelial cell migration; part of sprouting angiogenesis
Aspect: biological process

Genes whose perturbation gives this phenotype (7):
- cxcl12b (C-X-C motif chemokine ligand 12b): (disrupted) y1Tg + MO3-cxcl12b ZDB-PUB-110426-11
- syk (spleen tyrosine kinase): (disrupted) y1Tg + MO1-syk ZDB-PUB-100126-14
- adgrg6 (adhesion G protein-coupled receptor G6): (decreased process quality) y1Tg + MO1-adgrg6 ZDB-PUB-140914-1
- amot (angiomotin): (arrested) y1Tg + MO1-amot ZDB-PUB-070820-14; (arrested) y1Tg + MO2-amot ZDB-PUB-070820-14
- cxcr4a (C-X-C motif chemokine receptor 4a): (disrupted) y1Tg + MO7-cxcr4a ZDB-PUB-110426-11
- zap70 (zeta chain of T cell receptor associated protein kinase 70): (disrupted) y1Tg + MO2-zap70 ZDB-PUB-100126-14
- rab13 (RAB13, member RAS oncogene family): (disrupted) s844Tg + MO2-rab13 ZDB-PUB-110520-2; (disrupted) s844Tg + MO1-rab13 ZDB-PUB-110520-2
